Organism: Homo sapiens
Source: Enrichr library Jensen DISEASES
Set type: genes associated with a disease
Resource: http://diseases.jensenlab.org/

Genes (16):
- AASS (aminoadipate-semialdehyde synthase)
- ASL (argininosuccinate lyase)
- ASS1 (argininosuccinate synthase 1)
- ATP5PF (ATP synthase peripheral stalk subunit F6)
- DHODH (dihydroorotate dehydrogenase (quinone))
- DPYS (dihydropyrimidinase)
- FTCD (formimidoyltransferase cyclodeaminase)
- OGDH (oxoglutarate dehydrogenase)
- RIN1 (Ras and Rab interactor 1)
- SLC7A7 (solute carrier family 7 member 7)
- SLC7A8 (solute carrier family 7 member 8)
- SRPRA (SRP receptor subunit alpha)
- TMEM70 (transmembrane protein 70)
- UMPS (uridine monophosphate synthetase)
- UPB1 (beta-ureidopropionase 1)
- ZRANB3 (zinc finger RANBP2-type containing 3)

Set: Orotic aciduria
